Organism: Homo sapiens
Source: Harmonizome dataset PFOCR Pathway Figure Associations 2024
Set type: pathway
Association: protein-pathway associations extracted from figures in published literature
Measurement: association by literature curation

Genes (17):
- HES1 (hes family bHLH transcription factor 1)
- HEY2 (hes related family bHLH transcription factor with YRPW motif 2)
- HES5 (hes family bHLH transcription factor 5)
- ROCK1 (Rho associated coiled-coil containing protein kinase 1)
- SYK (spleen associated tyrosine kinase)
- DPAGT1 (dolichyl-phosphate N-acetylglucosaminephosphotransferase 1)
- NOTCH4 (notch receptor 4)
- CTHRC1 (collagen triple helix repeat containing 1)
- APC (APC regulator of Wnt signaling pathway)
- GSK3A (glycogen synthase kinase 3 alpha)
- RHOA (ras homolog family member A)
- MTOR (mechanistic target of rapamycin kinase)
- ROCK2 (Rho associated coiled-coil containing protein kinase 2)
- NOTCH1 (notch receptor 1)
- RAC1 (Rac family small GTPase 1)
- GRB2 (growth factor receptor bound protein 2)
- HEY1 (hes related family bHLH transcription factor with YRPW motif 1)

Gene set: PMC10193374__F1
In wound healing, CTHRC1 can recruit additional M2 macrophages to the wound site to promote skin repair and activate the TGFB and Notch pathways (Pathway Figure Optical Character Recognition, )
Study: PMC10193374
Link: https://pfocr.wikipathways.org/figures/PMC10193374__F1.html
